Organism: Homo sapiens
Source: MSigDB 2026.2.Hs, GO biological process

Members (12):
ATG14, CSTPP1, HSPA8, IRGM, LUZP1, NCLN, SCOC, SNF8, SQSTM1, TAPBP, TBX3, TRAPPC11

Gene list: GOBP_REGULATION_OF_PROTEIN_COMPLEX_STABILITY
regulation of protein complex stability
Exact source: GO:0061635
